keratinization
Homo sapiens, Harmonizome dataset GO Biological Process Annotations 2015

The process in which the cytoplasm of the outermost cells of the vertebrate epidermis is replaced by keratin. Keratinization occurs in the stratum corneum, feathers, hair, claws, nails, hooves, and horns. (Gene Ontology, GO_0031424)

Link: http://amigo.geneontology.org/amigo/term/GO:0031424
Set type: biological process

Genes (48):
IVL, CDC42, LCE1A, LCE2D, LCE1F, SPRR1A, LCE5A, PPL, LCE3B, PPHLN1, SPRR2G, KAZN, CDH3, EVPL, LCE2B, LCE1C, SHARPIN, LCE4A, LCE3C, TGM1, SPRR2F, LCE1E, SPRR2B, SFN, KRT17,
LCE3A, LORICRIN, SPRR3, SPRR2D, SPRR2E, KRT16, LCE3E, CNFN, LCE1B, SPRR2A, LCE2C, LCE6A, LCE1D, LCE3D, HRNR, ABCA12, TCHH, KRT2, TGM3, CASP14, SPRR4, LCE2A, SPRR1B
